Compound: antipyrine
Species: Homo sapiens
Database: DSigDB
Evidence: PubChem bioassay activity

Targets (1):
- IL1B (interleukin 1 beta)
